# UTP-C complex

Organism: Canis lupus familiaris
Source: Gene Ontology annotations
Aspect: cellular component
Evidence codes: IEA electronic annotation

A protein complex that forms a subcomplex of the 90S preribosome. In S. cerevisiae, it is composed of Rrp7p, Utp22p, Ckb1p, Cka1p, Ckb2p and Cka2p.

Genes annotated directly (2):
- NOL6 (nucleolar protein 6): part of, IEA
- RRP7 (ribosomal RNA processing 7 homolog): part of, IEA

Identifier: GO:0034456
Synonyms: Rrp7p-containing subcomplex of 90S preribosome
Parent terms: is a nuclear protein-containing complex; part of nucleolus; part of 90S preribosome
